multiple mitochondrial dysfunctions syndrome 9B
Homo sapiens, Alliance of Genome Resources disease annotations

A multiple mitochondrial dysfunctions syndrome characterized by optic atrophy and/or auditory neuropathy variably associated with developmental delay or regression, global hypotonia, pyramidal and cerebellar signs, and seizures that has material basis in homozygous or compound heterozygous mutation in the FDXR gene on chromosome 17q25.

Identifier: DOID:0070736
Synonyms: FDXR-RELATED OPTIC ATROPHY MITOCHONDRIAL DYSFUNCTION SYNDROME; MMDS9B
Parent terms: is a autosomal recessive disease; is a multiple mitochondrial dysfunctions syndrome
Evidence codes: IAGP association of genotype and phenotype

Associated genes (1):
- FDXR (ferredoxin reductase): implicated, IAGP
